# anastral spindle assembly

Organism: Mus musculus
Source: Gene Ontology annotations
Aspect: biological process
Evidence codes: IEA electronic annotation; ISO sequence orthology

The aggregation, arrangement and bonding together of a set of components to form the spindle, the array of microtubules and associated molecules that serves to move duplicated chromosomes apart, in the absence of centrosomes. Formation is initiated by the nucleation of microtubules (MTs) in the vicinity of condensed chromatin. MTs then attach to and congress around the chromatin due to activity of microtubule motors. A bipolar spindle is formed by focusing of the terminal ends of the MT array into spindle poles by molecular motors and cross-linking proteins.

Genes annotated directly (1):
- Numa1 (nuclear mitotic apparatus protein 1): involved in, IEA; ISO

Identifier: GO:0055048
Parent terms: is a spindle assembly
